# Hyperlipidemia

Organism: Homo sapiens
Source: DisGeNET, all sources
Class: Disease or Syndrome

Score 0.3 or more (19):
- LPL (lipoprotein lipase)
- APOE (apolipoprotein E)
- NOS3 (nitric oxide synthase 3)
- APOB (apolipoprotein B)
- LDLR (low density lipoprotein receptor)
- LIPC (lipase C, hepatic type)
- CETP (cholesteryl ester transfer protein)
- PPARA (peroxisome proliferator activated receptor alpha)
- GCG (glucagon)
- ALB (albumin)
- LEPR (leptin receptor)
- ADRB3 (adrenoceptor beta 3)
- APC (APC regulator of Wnt signaling pathway)
- ADRB2 (adrenoceptor beta 2)
- ABCG5 (ATP binding cassette subfamily G member 5)
- IRS1 (insulin receptor substrate 1)
- LMX1B (LIM homeobox transcription factor 1 beta)
- NEIL1 (nei like DNA glycosylase 1)
- PPARGC1B (PPARG coactivator 1 beta)

Score 0.1 to 0.3 (50):
MTTP, LEP, ADIPOQ, ABCA1, CRP, LCAT, VCAM1, CYP2E1, APOBEC1, APOC3, SERPINC1, F7, GFPT1, HSD11B1, ABCB1, SERPINF2, SDC1, SHC1, SMARCD1, TGFB1, RGN, KL, PCSK9, SLC27A1, ABCG8,
ACTN4, ADCY3, AGL, CYP19A1, G6PC1, SLC37A4, GLA, GYS2, CFH, CFHR1, HMBS, LMNA, MYO5A, NPHS1, PPARG, PYGL, RAB27A, TNF, NPHS2, DGAT1, ZMPSTE24, TFG, CFHR3, LDLRAP1, DCAF17

Score below 0.1, mostly text-mined (403):
IL6 APOA1 CAD APOA5 APOC1 CD36 GPT APRT CAT IL1B LPA MFAP1 PRKAA1 TLR4 SLCO1B1 EHMT1 COPD GLP1R HMGCR PON1 PRKAA2 PRKAB1 SLC2A4 SOD1 SREBF2
CNBP SIRT3 CHDH ZGLP1 ACHE AKT1 ACE HP LIPA MMP9 MPO SORT1 CCL2 TLR2 USF1 VEGFA NR1H3 FGF21 ANGPTL3 NPC1L1 ASRGL1 MIR27B ACAT1 ADA ADM
AGT APOC2 ARSA BCL2A1 CCR5 CPT1A CPT2 CYP7A1 CYP27A1 DVL2 ELF3 ERN1 ESR1 FASN FDFT1 GH1 HIF1A IL1A JAK2 DNAJB9 MMP2 MTHFR NFE2L2 SERPINE1 PLA2G1B
PLG MAPK1 CCL5 SELP SI ST3GAL4 SLC5A2 SOAT1 SREBF1 CRIPTO3 VLDLR NR1I2 MGAM NR1H4 NAMPT SLC17A5 C5AR2 RETN CHPT1 JPH3 HAMP MIR126 MIR143 MIR21 MIR29A
MIR30C1 MIR30C2 MIR33A CCR2 LINC01672 ACACA ACADSB ACAT2 ACLY AHR AKR1B1 ALOX5 ALPP AMY2A ANPEP APOF APOA2 APOA4 AQP7 AR BMAL1 ATF4 ATHS BAX BCHE
C3 CASP1 RUNX2 CBS KYAT1 CD1B CD1C CD38 CD40 CD40LG CD44 CD68 CDH13 CEBPA CEL CES1 CCR7 LTB4R CNR1 COL4A2 CP CPE CRK CRYGD MAPK14
CTNNB1 CX3CR1 CYBB CYP1A1 CYP2B6 CYP2C19 CYP2C9 CYP2D6 CYP3A51P DDIT3 DECR1 DEFA3 DLD HBEGF E2F1 EDA EGFR EPHB2 EPO ESR2 ESRRA F2 F3 F5 FABP1
FABP2 ACSL3 PTK2B FAT1 FCGR3A FCGR3B FCN1 FGFR1 FGL1 FOXO1 FN1 G6PD GALNT2 GAS6 GGT1 GLB1 GSR SERPIND1 HFE HLA-B HMOX1 NR4A1 HNF4A HSPA4 HSPG2
ID2 IGF1 IGFALS IL10 IL17A IL18 IRF6 ITGB2 LAD1 RPSA LCN2 LGALS3 LRP1 LRP6 LRP5 LYZ TM4SF1 RAB8A NR3C2 MMP3 MMP8 MMP14 MT1B MYO1F MTR
MYLK NCF2 NEDD4 NNMT CCN3 NT5E OGN OLR1 TNFRSF11B OSM PAEP SERPINB2 PCOS1 PDB1 PDE3B PIK3C2G PIK3CA PIK3CB PIK3CD PIK3CG PIK3R1 PLA2G2A PLEK PLXNA1 PPBP
PROC PROP1 PTEN PTH PTGS1 PTGS2 PTPRA RAF1 RARRES2 REN ROCK1 RPL10 SAA1 SAA3P SDC2 SLPI FSCN1 SOD2 STAR TRBV20OR9-2 TGM2 CLDN5 TRH UCP1 YWHAZ
LRP8 PLA2G7 AIMP2 FZD4 PLA2G10 SOAT2 HAT1 S1PR4 TNFRSF25 TNFSF14 DLK1 ZPR1 LATS1 PCSK7 XPR1 GRAP2 SLC4A7 AKAP12 GREB1 HDAC4 RAPGEF5 RBM8A MVP FAM13A TLR6
MICU1 TXNRD2 AHSA1 TXNIP NFAT5 PLK4 CCL27 SLC27A4 ABHD2 WDHD1 ADAMTS7 INPP5F ZHX2 KLRK1 KDM4B SIRT1 PADI4 PDSS1 RNF19A ATRNL1 POLDIP2 DISC1 GPR162 PDLIM3 TOX3
SLC40A1 MLXIPL ANGPTL4 TNFRSF12A ACSL5 IL17D HDL3 TREM1 SMOX DYM TUG1 RCBTB1 NAT10 ANGPTL8 APOM MYDGF FAM20C AS3MT KIDINS220 SEMA6A MARK4 MID1IP1 GAS5 NOD2 FNDC4
CDCP1 WNK4 FSD1 CDC73 DHX40 PNPLA3 LPAL2 FSD1L IL38 DGAT2 BUD13 MFSD2A ATAD1 DOCK7 HELZ2 SLC52A3 NLRP3 PLB1 KLB PAOX PHACTR1 THSD7A IL27 FNDC5 LAMA1
GPIHBP1 CPP GOLGA6A NANOS3 SERPINA13P MIR107 MIR10A MIR130B MIR132 MIR145 MIR155 MIR204 MIR210 MIR214 MIR222 MIR223 MIR24-1 MIR34A MIR424 MIR486-1 GGTLC5P GGTLC3 GGT2P GGTLC4P PSS
CDKN2B-AS1 FOXO6 KLRC4-KLRK1

UMLS: C0020473
